Organism: Schizosaccharomyces pombe
Source: PomBase single-locus phenotype annotations

Genes whose perturbation gives this phenotype (1):
- pcn1 (DNA polymerase delta processivity factor): pcn1-24 (amino_acid_mutation, Not assayed or wild type, Enzyme assay data) PMID:8663159; pcn1-37 (amino_acid_mutation, Not assayed or wild type, cell growth assay) PMID:10449724; pcn1-31 (amino_acid_mutation, Not assayed or wild type, cell growth assay) PMID:10449724; 5 more

Phenotype: normal positive regulation of DNA-directed DNA polymerase activity
A regulation phenotype observed in the vegetative growth phase of the life cycle in which positive regulation of DNA-directed DNA polymerase activity is normal (i.e. indistinguishable from wild type).
Identifier: FYPO:0004498
Synonyms: normal positive regulation of DNA-directed DNA polymerase activity during mitotic cell cycle; normal positive regulation of DNA-directed DNA polymerase activity during vegetative growth
Parent terms: is a normal cellular process during vegetative growth; is a normal regulation of catalytic activity
